Organism: Homo sapiens
Source: Gene Ontology annotations
Aspect: biological process
Evidence codes: IEA electronic annotation

Genes annotated directly (2):
- AVPR1A (arginine vasopressin receptor 1A): involved in, IEA
- AVP (arginine vasopressin): involved in, IEA

GO term: negative regulation of female receptivity
Any process that stops, prevents or reduces the receptiveness of a female to male advances.
Identifier: GO:0007621
Synonyms: down regulation of female receptivity; down-regulation of female receptivity; downregulation of female receptivity
Parent terms: is a regulation of female receptivity
